NCIH510
Homo sapiens, Harmonizome dataset DepMap CRISPR Gene Dependency

Small Cell Lung Cancer cell line (Cancer Dependency Map)

Link: https://depmap.org/portal/cell_line/ACH-000871
Set type: cell line
Association: gene-cell line associations by sensitivity of cell line to gene knockdown
Measurement: relative cell proliferation

Genes (840):
RSPO1, RIPK2, GRIK3, DNALI1, NECAB1, DNAAF11, PKHD1L1, DPYS, PAX9, CFAP418, ABCC1, RIMS2, LRP12, RHBDL2, TOX3, UBE2QL1, MYCL, FOXP4, INSM1, DLL1, FBXO2, ESYT2, SLC6A18, ARSI, HIVEP3,
EDN2, PHF21A, MACF1, BAALC, GMDS, CCDC24, KCNS2, HIRIP3, ABRA, TMEM64, SLC35C1, TMC7, GSE1, BMERB1, PPT1, PABPC4, FUT1, HPCAL4, C20orf202, SP9, CSMD2, KCTD13, ERICH5, CIROZ, KIAA0319L,
HOXB7, BCOR, MINK1, MPV17L, GORASP2, MYH11, CLIC1, PPTC7, UBQLN1, ASCL1, BMP8B, TG, BARX1, PDILT, SCRN3, NKX2-1, MYCBP, NDUFS6, GJA9, PTGR3, B4GALT2, CHD7, NRP2, ANKZF1, POU6F2,
MARCHF10, ETV7, KCNJ6, CA2, PCDHB12, AGO1, CHRNA1, MPND, CAMK2N1, TMIGD2, HASPIN, HYI, CFAP95, LRRC10B, ADRB2, POLM, INPP5B, ESYT1, C6orf136, ANKRD24, UGT1A8, DIAPH1, TNC, XK, CCNE2,
TSPOAP1, TMEM151B, SRSF12, AK7, THAP7, PLEKHG1, TMEM245, VSTM2A, SLC39A9, ITGA6, ANO6, CTHRC1, FOXA2, AMACR, GNMT, GABRD, AHRR, SHISA2, SOWAHB, LMO4, COX16, TMEM239, LFNG, CDK8, MALSU1,
HOXA6, TMEM233, RNF19B, SLC36A3, KIAA0930, TMEM35B, CCSER1, TMEM205, RIPPLY3, ATP6V1C2, NTM, CNN1, SYT12, SNCA, NUP42, OC90, PEPD, TPBGL, HCRTR2, TPO, SPEF1, NKX2-8, TNFSF13B, HECTD3, ZNF768,
NIPAL2, FAT2, HELQ, RPUSD2, PTPRF, HOXA10, YTHDC2, CASP9, MYDGF, ALAS1, CACNA1C, SHMT1, SQLE, CPNE5, ZSCAN20, SIM1, RNF220, LRRC26, SMCHD1, MOSMO, PLPP3, FLNB, TMEM134, MT1M, DPP9,
TM9SF2, KIF3C, NBL1, SCAND1, HTR6, TFAP2E, HOXA11, TIE1, TRIM50, CBLN1, PLBD2, CHRND, BPIFB4, TCF12, HES3, TNNI2, SACK1G, AKAP12, ZNF747, CDK18, CHAC1, SRRD, GDE1, SOX2, CFAP119,
ADPRS, CLEC2D, CCDC121, FABP12, OVOL2, CORO2B, CNGB3, MORN4, HOXA7, NINJ2, ID4, LYRM7, SLC6A7, PFKFB4, MAPRE2, TESMIN, TTC28, C22orf31, EPCAM, RAI1, HERC6, TBC1D1, PSMD9, ZNF771, GLB1,
ABL1, P4HA2, IL5, SCTR, WBP4, UBR2, BORCS7, MAMDC2, PHOSPHO1, PDSS2, INA, PHC1, HOXB9, UNC5CL, CEP20, IDH3B, CASZ1, SP100, NKX2-5, ANKMY1, GSG1L, CLN3, INSC, COX19, NR2F6,
TIGD6, RTBDN, SLC47A2, SCNN1B, HPD, TMEM178B, LYPD1, SAPCD1, ULK2, TMEM69, DMAC1, EPHA7, ITGA11, AHSA1, PER3, ANKRD65, RHOU, LRRCC1, TBX3, HOXA9, UBE2E3, EHMT1, VEGFA, SCN4B, SLC7A13,
SLC24A4, ANGPTL7, COQ3, VPS37B, TMEM214, ZNF506, RAB29, TTR, USP15, DDRGK1, CRACR2A, WWP2, KCNJ10, CDC25C, PTGER3, UTS2R, NRN1L, NCR2, SP3, CLDN7, PLPPR2, TRIT1, CRABP2, LIPT2, CBLN2,
REXO4, CCM2L, PTGES2, DLL4, KREMEN1, DHX40, DLX1, TTLL11, CC2D1B, ACBD3, MAP7D1, GDF11, FGL2, PSMF1, RGS22, ZNF551, TMED8, LDAF1, SMUG1, KHK, NPPC, SLC6A19, LHPP, KLHL34, F7,
UQCC2, SLC47A1, SNORC, MYOT, THUMPD1, CNTNAP3B, NAT8, ZDHHC16, PLIN5, CARD11, HBE1, CEP72, TNIP1, PRDX5, JHY, CRISPLD2, ATP6V1B1, GJB5, AGPAT5, PNRC1, CHRNA9, KCNQ4, OR52B2, RPL3L, RILPL1,
MAZ, LAP3, ZP2, TM4SF19, PURA, ZNF445, KDM5A, TPK1, CR1L, CXXC4, ENKD1, GPRIN1, CZIB, ZFP69B, HOXA1, GLO1, SCO1, CYBRD1, KRT25, KIAA0319, OPRK1, SRSF5, SCMH1, TMC5, SLC33A1,
EGR1, TMEM132D, LRRC75A, C9orf152, PITX1, SLITRK4, C1orf122, DNAJC13, NRARP, ROBO2, TMCO4, COX18, NME8, PET117, PAGR1, PNMA8A, TESK1, TBC1D9, CAPN11, OR10J5, ARL6IP1, FSCN2, UQCC6, OTOA, MMP23B,
DAG1, ZBTB9, CDH17, RAB3D, ATG4D, TM9SF3, SPACA9, ZNF688, BCDIN3D, LMO1, ZNF843, WSB2, ACSS1, PEBP1, S100P, SPPL3, SLC30A9, SLC26A7, P4HTM, SLC32A1, ITPKC, GJA4, NDUFS3, GPANK1, SULT1A2,
KRT18, TBC1D10A, ZRANB1, ALDH3A1, USP12, HTR3C, FAT4, GALM, MRI1, MTF1, VEZF1, VPS4B, ST8SIA3, SDF2L1, TNR, USB1, SHROOM3, TMEM185A, TLE3, ZSWIM7, TFF3, PGM1, HOOK1, CERS4, TSPAN1,
NDUFB2, OTUD3, ITPRIP, CDCA3, KLK4, MUC20, TIMMDC1, TMEM127, PCDHGC3, AKIRIN1, CEP43, NDUFA7, GSTA4, TMEM238, SHD, OLFML3, MAP3K20, DERL2, CBY2, MYL6, CLEC18B, MPV17L2, PGC, ENTPD7, IL6,
SSH2, CLEC4G, KPNA2, RHOD, SLC2A11, LYRM1, SLC12A5, GSTT2B, LHCGR, TSPYL5, DGAT2, VWCE, PRKAR2A, ZNF273, SLC29A3, PCDHGA9, NEU1, COA3, IL17F, KCNQ1, MRPS18C, MAN1A2, CLDN1, CA4, REXO5,
LDB1, IGFBP7, CD300LB, DPY19L2, SNX12, RBM47, FBXL14, PRR7, NCALD, QPRT, HERC3, MMP24, SLC16A14, CRHR2, TBC1D28, OSCP1, KCNK4, TRPM6, GCC1, ABLIM3, RAC3, PNKD, ROCK2, CDK2AP2, SIX2,
GADD45GIP1, SAYSD1, MAPK3, E2F1, DDN, BARX2, WFDC1, ANKS4B, FASTKD4, FBP1, GEM, FOXD3, LGALS2, HINT3, ERG28, ZSCAN16, XKR7, NSUN5, MGAT2, LRRN2, NUDT7, ATOH7, CCDC51, RSPO3, DNM1,
NDUFC1, KSR1, LIMD2, PGRMC1, TTC9C, WNT10B, COX6B2, CCDC184, PAH, PLIN4, C6orf118, NHERF1, H4C3, MEA1, MERTK, TMEM160, PCLO, ANKLE1, ZNF69, DRC5, HPS6, RABIF, PI4K2A, ANKS1A, LGALS3,
HNRNPR, CDH16, LTAP1, ENGASE, RHEX, PACC1, KLHDC8A, PPARD, GPR157, CITED4, LAMA1, CACNA1G, CNFN, ARV1, CLPSL2, MAP2K2, RCAN1, SPINT1, SLC51A, KDM4B, C19orf38, USHBP1, ACSF2, TMC2, GLRX,
ESCO2, KRT79, SIGLEC11, ODF1, TLDC2, TOR1AIP2, PREP, NDUFA5, CMTM6, NDUFA1, SGPP1, SLC25A51, H1-4, IGFL2, YBX2, PDF, SLC71A2, B4GALNT3, ATP13A3, SAC3D1, HOXD4, CCBE1, COPS9, MIPEP, KCNC1,
GTPBP8, NAF1, RFX2, SIRT1, B4GALT6, OTUD6B, HOXA3, PAX2, NFE2L3, DCSTAMP, LRP6, XXYLT1, OCA2, CUTA, UBFD1, LILRB5, E2F3, RNF125, TEKT2, MTRFR, ZFPL1, SNX25, GATD1, ZSWIM5, CTSA,
PYDC1, EED, COA6, TAGAP, HCRT, CNDP1, CNPPD1, DVL3, CPEB4, CCDC9, WNT5A, NDUFB11, TBC1D12, ATP5MC1, RUSF1, FBXW4, EXOC3L4, PAPLN, NAT16, MYG1, SMIM3, RNF186, CREBBP, ZFAND5, VKORC1,
IL11, PPIH, CRYGC, REV3L, MTARC2, ATP2A1, SZT2, ZFYVE26, GBP3, TMEM242, SIMC1, ZNF511, APH1B, LRRC30, GUCA1B, STX10, MTFMT, GATAD1, HOXB5, DSTYK, PDCD6, SERPINB2, ESRRG, EPC2, PPP6R3,
MLLT6, ANKRD10, REEP2, ITGB8, PTH1R, MRPL46, COG6, MRPS9, RAB11B, CDK5R1, RABGAP1L, TACR2, SMYD2, TGIF2LX, PIKFYVE, CTSD, ZMYM6, FDX1, MYCBPAP, GUCD1, BAX, FBXW8, SP5, RPUSD3, SELP,
RNF146, TMEM190, MANF, TEDC2, OTUD1, ANKS6, RING1, DLX3, PTBP3, CCN1, CD37, PDCD1, NUDT3, PITPNM3, ANO3, ZBTB47, CPOX, CAPN2, RBM34, KCNC4, STK24, CEL, DRC10, PLAC8L1, CPVL,
SOWAHA, TBX10, ERLIN1, NDUFAF4, AVP, IRAK2, CARNS1, MEGF10, RABAC1, IRX3, GPX7, AGO3, ANXA3, ZNF227, RBM15, KCNJ9, SLC23A2, KAT2B, SMURF2, TAGLN2, SDR39U1, DMBT1, KCTD16, MEN1, THTPA,
DET1, FOXE1, RCN3, OR4D2, METRNL, POU6F1, FBXL22, RAP2A, CHRDL2, SEMA6B, HMG20B, FUT6, VWA3A, KIFAP3, NPAS1, FBN3, MCAT, UQCR10, COLGALT2, RNF216, NDUFA12, ANXA6, OR5K1, NFATC2IP, JMJD6,
NEK9, POLD4, LRATD1, MFSD2A, CA11, PDE9A, CTDSPL2, GATC, HOXC13, DNAJB1, SPRYD3, OR7G3, EXOC8, TLR5, TMOD1, GFRAL, YPEL3, ETFA, IGSF22, TJAP1, HLA-A, ERAL1, ATP2C2, UQCC3, BCL2,
UMOD, NSG1, NCK2, MICB, TMEM270, OR8J3, CYP27A1, NPY, PLA2G4F, HSPA2, MMP16, SENP7, CCNL2, DCDC2, GH1
